Ubiquitin carboxyl-terminal hydrolase 14 (USP14)
Therapeutic Target Database, preclinical target

Gene: USP14
Synonyms: Ubiquitin-specific-processing protease 14; Ubiquitin thioesterase 14; TGT; Deubiquitinating enzyme 14
Class: Peptidase
EC number: EC 3.4.19.12
Function: Ensures the regeneration of ubiquitin at the proteasome. Is a reversibly associated subunit of the proteasome and a large fraction of proteasome-free protein exists within the cell. Required for the degradation of the chemokine receptor CXCR4 which is critical for CXCL12-induced cell chemotaxis. Serves also as a physiological inhibitor of endoplasmic reticulum-associated degradation (ERAD) under the non-stressed condition by inhibiting the degradation of unfolded endoplasmic reticulum proteins via interaction with ERN1. Indispensable for synaptic development and function at neuromuscular junctions (NMJs). Plays a role in the innate immune defense against viruses by stabilizing the viral DNA sensor CGAS and thus inhibiting its autophagic degradation. Proteasome-associated deubiquitinase which releases ubiquitin from the proteasome targeted ubiquitinated proteins.

Drugs by highest clinical status
Patented: Tricyclic heterocycle derivative 4 (inhibitor); PMID26077642-Compound-Figure3A (inhibitor)
Preclinical: IU1; BAP-15
